Curated Gene Ontology annotations of one organism
Evidence codes: EXP inferred from experiment; ISS sequence or structural similarity

cytoplasm (cellular component, GO:0005737)
- ATG4 (Probable cysteine protease ATG4): located in, ISS

extracellular region (cellular component, GO:0005576)
- CRP (Class II hydrophobin CRP): located in, EXP PMID:15879527; located in, EXP PMID:22438560; located in, EXP PMID:10584000
- LAC-1 (Laccase): located in, ISS

nucleus (cellular component, GO:0005634)
- ATG4: located in, ISS

phagophore assembly site (cellular component, GO:0000407)
- ATG4: located in, ISS

hydroquinone:oxygen oxidoreductase activity (molecular function, GO:0052716)
- LAC-1: enables, ISS

protein serine kinase activity (molecular function, GO:0106310)
- HOG1 (Mitogen-activated protein kinase HOG1): enables, ISS

Organism: Cryphonectria parasitica
